# golgi apparatus part

Organism: Homo sapiens
Source: Harmonizome dataset LOCATE Curated Protein Localization Annotations
Set type: cellular component
Association: protein-cellular component associations from low-throughput or high-throughput protein localization assays
Measurement: association by data aggregation

Any constituent part of the Golgi apparatus, a compound membranous cytoplasmic organelle of eukaryotic cells, consisting of flattened, ribosome-free vesicles arranged in a more or less regular stack. (Gene Ontology, GO_0044431)

Genes (38):
- ABO (ABO, alpha 1-3-N-acetylgalactosaminyltransferase and alpha 1-3-galactosyltransferase)
- AP1G1 (adaptor related protein complex 1 subunit gamma 1)
- ATL1 (atlastin GTPase 1)
- B3GALT6 (beta-1,3-galactosyltransferase 6)
- B4GALNT2 (beta-1,4-N-acetyl-galactosaminyltransferase 2 (SID blood group))
- B4GALT1 (beta-1,4-galactosyltransferase 1)
- B4GALT2 (beta-1,4-galactosyltransferase 2)
- B4GALT3 (beta-1,4-galactosyltransferase 3)
- B4GALT4 (beta-1,4-galactosyltransferase 4)
- B4GALT6 (beta-1,4-galactosyltransferase 6)
- B4GALT7 (beta-1,4-galactosyltransferase 7)
- FKTN (fukutin)
- FUT1 (fucosyltransferase 1 (H blood group))
- FUT7 (fucosyltransferase 7)
- FUT9 (fucosyltransferase 9)
- GALNT3 (polypeptide N-acetylgalactosaminyltransferase 3)
- GLG1 (golgi glycoprotein 1)
- HS6ST1 (heparan sulfate 6-O-sulfotransferase 1)
- MGAT1 (alpha-1,3-mannosyl-glycoprotein 2-beta-N-acetylglucosaminyltransferase)
- MGAT3 (beta-1,4-mannosyl-glycoprotein 4-beta-N-acetylglucosaminyltransferase)
- NAGPA (N-acetylglucosamine-1-phosphodiester alpha-N-acetylglucosaminidase)
- PACS1 (phosphofurin acidic cluster sorting protein 1)
- RAB31 (RAB31, member RAS oncogene family)
- RAB33B (RAB33B, member RAS oncogene family)
- RND3 (Rho family GTPase 3)
- ROCK1 (Rho associated coiled-coil containing protein kinase 1)
- SLC9A7 (solute carrier family 9 member A7)
- ST3GAL1 (ST3 beta-galactoside alpha-2,3-sialyltransferase 1)
- ST3GAL2 (ST3 beta-galactoside alpha-2,3-sialyltransferase 2)
- ST3GAL3 (ST3 beta-galactoside alpha-2,3-sialyltransferase 3)
- ST3GAL5 (ST3 beta-galactoside alpha-2,3-sialyltransferase 5)
- ST6GAL1 (ST6 beta-galactoside alpha-2,6-sialyltransferase 1)
- STAB1 (stabilin 1)
- STX6 (syntaxin 6)
- TMED10 (transmembrane p24 trafficking protein 10)
- TNFRSF17 (TNF receptor superfamily member 17)
- TP53 (tumor protein p53)
- ZDHHC3 (zDHHC palmitoyltransferase 3)

Link: http://locate.imb.uq.edu.au/searchpages/HumanGO:0044431.shtml
